Organism: Homo sapiens
Source: miEAA, GO Annotations indirect mature

microRNAs (201):
hsa-miR-204-5p, hsa-miR-6780b-3p, hsa-miR-4762-5p, hsa-miR-6844, hsa-miR-138-5p, hsa-miR-892c-5p, hsa-let-7a-2-3p, hsa-miR-302a-5p, hsa-miR-4307, hsa-miR-125a-3p, hsa-miR-6749-3p, hsa-miR-4288, hsa-miR-744-5p, hsa-miR-4691-5p, hsa-miR-7974, hsa-miR-491-5p, hsa-miR-520h, hsa-miR-130a-3p, hsa-miR-320a-3p, hsa-miR-21-5p, hsa-miR-2355-5p, hsa-miR-5680, hsa-miR-500a-3p, hsa-miR-127-3p, hsa-miR-8063,
hsa-let-7g-3p, hsa-miR-4689, hsa-miR-519a-3p, hsa-miR-3915, hsa-miR-133a-5p, hsa-miR-27a-3p, hsa-miR-1224-5p, hsa-miR-148b-3p, hsa-miR-495-3p, hsa-miR-6829-3p, hsa-miR-133b, hsa-miR-623, hsa-miR-147a, hsa-miR-4734, hsa-miR-4668-3p, hsa-miR-452-5p, hsa-miR-34c-3p, hsa-miR-4477a, hsa-miR-519b-3p, hsa-miR-1208, hsa-miR-29c-3p, hsa-miR-7106-3p, hsa-miR-4760-3p, hsa-miR-454-3p, hsa-miR-186-3p,
hsa-miR-7-2-3p, hsa-miR-346, hsa-miR-4687-3p, hsa-miR-148a-5p, hsa-miR-188-5p, hsa-miR-632, hsa-miR-3666, hsa-miR-6793-3p, hsa-miR-6747-3p, hsa-miR-140-5p, hsa-miR-6858-5p, hsa-miR-767-3p, hsa-miR-27b-3p, hsa-miR-548c-3p, hsa-miR-20a-5p, hsa-miR-7113-3p, hsa-miR-4295, hsa-miR-519c-3p, hsa-miR-524-5p, hsa-miR-1260a, hsa-miR-29b-3p, hsa-miR-4698, hsa-miR-4719, hsa-miR-5580-3p, hsa-miR-370-3p,
hsa-miR-218-5p, hsa-miR-335-3p, hsa-miR-335-5p, hsa-miR-605-5p, hsa-miR-6760-3p, hsa-miR-203a-5p, hsa-miR-9-5p, hsa-miR-532-3p, hsa-miR-5695, hsa-miR-338-3p, hsa-miR-7-1-3p, hsa-miR-128-3p, hsa-miR-301b-3p, hsa-miR-148a-3p, hsa-miR-584-5p, hsa-miR-301a-3p, hsa-miR-409-3p, hsa-miR-17-5p, hsa-miR-3911, hsa-miR-15b-3p, hsa-miR-195-5p, hsa-miR-942-3p, hsa-miR-3156-3p, hsa-miR-6792-3p, hsa-miR-670-3p,
hsa-miR-29b-2-5p, hsa-miR-125b-5p, hsa-miR-212-5p, hsa-miR-3150b-3p, hsa-miR-520g-3p, hsa-miR-506-5p, hsa-miR-6868-5p, hsa-miR-4485-5p, hsa-miR-708-5p, hsa-miR-5739, hsa-miR-130b-3p, hsa-miR-548g-5p, hsa-miR-9-3p, hsa-miR-1304-5p, hsa-miR-215-5p, hsa-miR-642a-3p, hsa-miR-499a-3p, hsa-miR-499b-3p, hsa-miR-519d-5p, hsa-miR-542-3p, hsa-miR-431-5p, hsa-miR-490-3p, hsa-miR-3924, hsa-miR-3671, hsa-miR-642b-5p,
hsa-miR-4706, hsa-miR-221-3p, hsa-miR-642b-3p, hsa-miR-3186-3p, hsa-miR-6893-3p, hsa-miR-526b-3p, hsa-miR-203a-3p, hsa-miR-8485, hsa-miR-188-3p, hsa-miR-4798-3p, hsa-miR-1914-5p, hsa-miR-1224-3p, hsa-miR-6516-3p, hsa-miR-16-5p, hsa-miR-4784, hsa-miR-106a-5p, hsa-miR-544a, hsa-miR-4735-5p, hsa-miR-6791-3p, hsa-miR-548f-5p, hsa-miR-4749-5p, hsa-miR-4780, hsa-miR-222-5p, hsa-miR-5087, hsa-miR-8072,
hsa-miR-100-5p, hsa-miR-132-3p, hsa-miR-211-5p, hsa-miR-1238-3p, hsa-miR-221-5p, hsa-miR-6836-3p, hsa-miR-607, hsa-miR-15b-5p, hsa-miR-525-5p, hsa-miR-548aj-5p, hsa-miR-193b-3p, hsa-miR-29a-3p, hsa-miR-382-5p, hsa-miR-145-5p, hsa-miR-1231, hsa-miR-548x-5p, hsa-miR-3960, hsa-miR-33a-3p, hsa-miR-5688, hsa-miR-6828-3p, hsa-miR-143-3p, hsa-miR-520a-5p, hsa-miR-192-5p, hsa-miR-93-5p, hsa-miR-892b,
hsa-miR-1260b, hsa-miR-615-3p, hsa-miR-6752-3p, hsa-miR-3680-5p, hsa-miR-519d-3p, hsa-miR-4424, hsa-miR-6866-3p, hsa-miR-125b-1-3p, hsa-miR-519e-5p, hsa-miR-25-5p, hsa-miR-644a, hsa-miR-377-3p, hsa-miR-647, hsa-miR-106b-5p, hsa-miR-6755-3p, hsa-miR-20b-5p, hsa-miR-10a-5p, hsa-miR-451a, hsa-miR-93-3p, hsa-let-7e-5p, hsa-miR-767-5p, hsa-miR-4504, hsa-miR-6778-3p, hsa-miR-6842-3p, hsa-miR-515-5p,
hsa-miR-8073

microRNA set: response to amyloid-beta (GO:1904645)
